stress granule disassembly
Homo sapiens, miEAA, miRPathDB GO Biological process mature

microRNAs (3):
- hsa-miR-203a-3p
- hsa-miR-1296-5p
- hsa-miR-34a-5p
